Organism: Bos taurus
Source: Gene Ontology annotations
Aspect: cellular component
Evidence codes: IEA electronic annotation

Genes annotated directly (1):
- SMARCA5 (SWI/SNF related, matrix associated, actin dependent regulator of chromatin, subfamily a, member 5): part of, IEA

GO term: NoRC complex
An ISWI complex that contains an ATPase subunit of the ISWI family (specifically SNF2H in mammals, which contain two ISWI homologs) and a Tip5 homolog. In mammals, NoRC is involved in regulation of transcription from RNAP I and RNA polymerase III promoters.
Identifier: GO:0090536
Parent terms: is a ISWI-type complex
